# MyD88-independent TLR4 cascade

Organism: Homo sapiens
Source: miEAA, miRPathDB Reactome mature

microRNAs (48):
hsa-let-7f-2-3p, hsa-miR-106a-5p, hsa-miR-1178-3p, hsa-miR-1185-1-3p, hsa-miR-125a-5p, hsa-miR-130a-3p, hsa-miR-146a-5p, hsa-miR-146b-5p, hsa-miR-15a-5p, hsa-miR-15b-5p, hsa-miR-185-5p, hsa-miR-195-5p, hsa-miR-200b-3p, hsa-miR-200c-3p, hsa-miR-2054, hsa-miR-21-5p, hsa-miR-2114-5p, hsa-miR-214-3p, hsa-miR-301a-3p, hsa-miR-301b-3p, hsa-miR-302b-5p, hsa-miR-302d-5p, hsa-miR-3134, hsa-miR-3152-3p, hsa-miR-34a-5p,
hsa-miR-3666, hsa-miR-429, hsa-miR-4295, hsa-miR-4509, hsa-miR-451a, hsa-miR-454-3p, hsa-miR-4744, hsa-miR-493-3p, hsa-miR-5696, hsa-miR-579-3p, hsa-miR-584-5p, hsa-miR-624-5p, hsa-miR-6510-5p, hsa-miR-653-5p, hsa-miR-664b-3p, hsa-miR-668-3p, hsa-miR-6716-5p, hsa-miR-6731-5p, hsa-miR-6760-5p, hsa-miR-6853-5p, hsa-miR-8085, hsa-miR-892b, hsa-miR-9-3p
